TMCO5A
Homo sapiens, miEAA, miRTarBase mature

microRNAs (7):
- hsa-miR-4764-3p
- hsa-miR-1972
- hsa-miR-4256
- hsa-miR-28-3p
- hsa-miR-513a-5p
- hsa-miR-345-5p
- hsa-miR-6750-3p
